Therapeutic Target Database, literature-reported target

Drugs by highest clinical status
Investigative: ISIS 119286; ISIS 119283; ISIS 119263; ISIS 119282; ISIS 119262; ISIS 119284; ISIS 119285; ISIS 119281; ISIS 119264

Function: Inhibits the translocation of SLC2A4 from intracellular vesicles to the plasma membrane by STX4A binding and preventing the interaction between STX4A and VAMP2. Stimulation with insulin disrupts the interaction with STX4A, leading to increased levels of SLC2A4 at the plasma membrane. May also play a role in the regulation of insulin release by pancreatic beta cells after stimulation by glucose. Plays a role in the translocation of transport vesicles from the cytoplasm to the plasma membrane.
Class: mRNA target
Synonyms: Syntaxin-binding protein 4 (mRNA); Syntaxin 4-interacting protein (mRNA); Synip (mRNA); STX4-interacting protein (mRNA)
Gene: STXBP4
Target: STXBP4 messenger RNA (STXBP4 mRNA)
